LS180 LARGE INTESTINE
Homo sapiens, Enrichr library Cancer Cell Line Encyclopedia

Set type: genes highly expressed in a cancer cell line relative to other lines
Resource: https://portals.broadinstitute.org/ccle/home

Genes (117):
ASB4, C2CD4A, DPEP1, PHGR1, MUC13, FCGBP, TMEM35A, HHLA2, PAH, NKD1, PTGDR, MT1G, NOS3, NXPE1, SLC5A1, UGT2B15, REG4, CLRN3, MYH13, TRIM54, FUT3, ABHD12B, NOXO1, RASL11A, CYP4X1,
LOC100505989, SUPT4H1, LRATD1, PIGR, SLC28A2, AXIN2, CFTR, BTC, SLC12A2, CES3, GUCY2C, PCK1, PPP1R1B, LOC100507410, LOC100289255, PLA2G2A, TTPA, CDX1, FAM3D, GGT6, EPHB3, MUC5AC, KCNQ1, SAMD5, EPS8L3,
FCAMR, IL20RA, IL33, SLC44A4, IGFL2, LOC113230, MLEC, TNS4, OR51E1, KCNV1, LOC100506125, CCDC170, C9orf152, GPR15LG, HOXA11-AS, DEGS2, GIPC2, SLC6A20, LGR5, MYH8, CALB1, TRABD2A, SPINK4, HOTTIP, KLK1,
GPA33, RETNLB, AIFM3, MUC6, CDH17, ST6GALNAC1, LOC100505875, KLK15, ASCL2, FAIM2, CDX2, BCL2L14, XKRX, ALDH1L1, RIPK3, EN1, VIL1, SOD3, PTPRB, MUC2, FAM131B, LRRC75A, FFAR4, ZG16, KCNRG,
HEPH, MYH1, LGALS4, NKX2-3, CCDC196, MUC17, TUBAL3, APOBR, NOX1, UBXN10, MYH4, GPR35, MUC3A, CYP4F2, FUT6, MUC5B, ARHGAP44
